DGIdb Drug Targets 2026
Organism: Homo sapiens
Source: Harmonizome
Sets of proteins targeted by drugs by data aggregation

## [MPA1,D-TYR(ET)2,D-TIC7,D-TIC9]OT
Genes: OXTR

## GT 389-255
Genes: LIPF, PNLIP, FASN

## PTHRP-(1-34) (HUMAN)
Genes: PTH2R

## COMPOUND 111 [PMID: 37918435]
Genes: NR4A3, NR4A2, NR4A1

## BETAINE ALDEHYDE CHLORIDE
Genes: SLC5A7

## 5-OXO-12-HETE
Genes: OXER1

## ETOPOSIDE PHOSPHATE
Genes: TOP2A

## WAY-163909
Genes: HTR2C

## C1 ESTERASE INHIBITOR (RECOMBINANT)
Genes: SERPING1, PDE5A

## AESCULIOSIDE IIID
Genes: TOP1

## TRIAZINE COMPOUND PC1
Genes: PROKR2, PROKR1

## DAPAGLIFLOZIN PROPANEDIOL
Genes: KCNK7, SLC5A2, SLC5A4, SLC5A1

## N-ACETYLSEROTONIN
A member of the class of hydroxyindoles that is the N-acetyl derivative of serotonin. (Chemical Entities of Biological Interest Ontology, CHEBI_17697)
Genes: HPGD, EHMT2

## LEVORPHANOL TARTRATE
Genes: OPRM1

## RECOMBINANT SOLUBLE HUMAN CD4 PROTEIN
Genes: IL2

## BENZOIC ACID
A compound comprising a benzene ring core carrying a carboxylic acid substituent. (Chemical Entities of Biological Interest Ontology, CHEBI_30746)
Genes: DAO, RAB9A

## AUTOLOGOUS ANTI-CD19 CAR T-CELLS IM19
Genes: CD19

## COMPOUND 11 [PMID: 15261275]
Genes: HCRTR1, HCRTR2

## EMD-1201081
Genes: TLR9

## LINTITRIPT
Genes: CCKAR, USP1, VDR, NFE2L2

## RECOMBINANT HUMAN ENDOSTATIN
Genes: CTNNB1

## CHOLINE FENOFIBRATE
Genes: PPARA

## ROCK INHIBITOR 3
Genes: ROCK1, ROCK2

## COMPOUND 3 [PMID: 19097791]
Genes: PRKCZ, CDK2

## CEFAZOLIN
A cephalosporin compound having [(5-methyl-1,3,4-thiadiazol-2-yl)sulfanyl]methyl and (1H-tetrazol-1-ylacetyl)amino side-groups. (Chemical Entities of Biological Interest Ontology, CHEBI_474053)
Genes: HLA-A, KDM4A, EHMT2

## SC-41930
Genes: LTB4R

## H05
Genes: HTR2A

## DACOMITINIB ANHYDROUS
Genes: ERBB4, EGFR, ERBB2, ERBB3

## COMPOUND RAC-16 [PMID: 15603962]
Genes: KCNN4

## NBI-42902
Genes: GNRHR

